Organism: Homo sapiens
Source: miEAA, NPInter precursor

microRNAs (1):
- hsa-mir-320a

microRNA set: TRIM14
